# PROBUCOL

Organism: Homo sapiens
Source: Probes & Drugs

Targets (5):
- HPN (hepsin): biochemical pActivity 6.37
- MAPT (microtubule associated protein tau): biochemical pActivity 5.08
- ALOX15 (arachidonate 15-lipoxygenase): biochemical pActivity 4.85
- ABCA1 (ATP binding cassette subfamily A member 1): inhibitor; drug target
- SIRT5 (sirtuin 5): biochemical pActivity 5.8
